Organism: Mus musculus
Source: Gene Ontology annotations
Aspect: biological process
Evidence codes: IEA electronic annotation; ISO sequence orthology; TAS traceable author statement

Genes annotated directly (3):
- Tlr9 (toll-like receptor 9): involved in, IEA; ISO
- Lbp (lipopolysaccharide binding protein): involved in, IEA; ISO
- Itgav (integrin alpha V): involved in, TAS PMID:10570297

Further genes annotated to more specific terms (11):
Casp4 Ly96 Nod2 Nr4a1 Scarb1 Ssc5d Tlr1 Tlr2 Tlr4 Tlr6 Trem2

GO term: detection of molecule of bacterial origin
The series of events in which a stimulus from a molecule of bacterial origin is received and converted into a molecular signal.
Identifier: GO:0032490
Synonyms: detection of bacteria associated molecule; detection of bacterial associated molecule; detection of bacterium associated molecule
Parent terms: is a response to molecule of bacterial origin; is a detection of chemical stimulus; is a detection of external biotic stimulus
Child terms with annotated genes: detection of lipopolysaccharide (6); detection of peptidoglycan (2); detection of bacterial lipoprotein (4); detection of lipoteichoic acid (1)
